# MP_ABSENT_ALLANTOIS

Organism: Mus musculus
Source: MSigDB 2026.2.Mm, Mammalian Phenotype Ontology

missing fetal membrane which contributes to the formation of the umbilical cord and placenta

Members (29):
Mrps22 Ctnnb1 Lin9 Gnpnat1 Mrpl44 Afdn Taf13 Prkci Smad2 Ldb1 Ctdnep1 Gt(ROSA)26Sor Hnf4a Rbm14 Bmp4 Acvr1 T Mrpl22 Dab2 Nodal Bmp8b Slc31a1 Mrpl3 Nhlrc2 Tfap2c
Cubn Wnt3 Elof1 Mrps18c

Exact source: MP:0003087
